# PGRMC1

Organism: Homo sapiens
Source: miEAA, miRTarBase mature

microRNAs (30):
hsa-let-7g-5p, hsa-let-7e-5p, hsa-miR-4458, hsa-miR-6866-5p, hsa-let-7c-5p, hsa-miR-455-3p, hsa-let-7f-5p, hsa-miR-130b-3p, hsa-miR-1295a, hsa-miR-3927-3p, hsa-miR-6885-3p, hsa-miR-577, hsa-miR-6831-5p, hsa-let-7i-5p, hsa-miR-5704, hsa-miR-98-5p, hsa-miR-3194-5p, hsa-miR-4267, hsa-miR-4500, hsa-miR-15a-3p, hsa-miR-3160-5p, hsa-let-7b-5p, hsa-miR-25-3p, hsa-let-7d-5p, hsa-miR-1303,
hsa-miR-6858-3p, hsa-let-7a-5p, hsa-miR-4717-5p, hsa-miR-877-5p, hsa-miR-3935
